# positive regulation of neurotransmitter uptake

Organism: Gallus gallus
Source: Gene Ontology annotations
Aspect: biological process
Evidence codes: IEA electronic annotation

Any process that activates or increases the frequency, rate or extent of the directed movement of a neurotransmitter into a neuron or glial cell.

Genes annotated directly (1):
- PARK2 (parkin RBR E3 ubiquitin protein ligase): involved in, IEA

Further genes annotated to more specific terms (1):
SLC17A8

Identifier: GO:0051582
Synonyms: positive regulation of neurotransmitter import; up regulation of neurotransmitter uptake; up-regulation of neurotransmitter uptake; upregulation of neurotransmitter uptake
Parent terms: is a regulation of neurotransmitter uptake; is a positive regulation of neurotransmitter transport
Regulates: positively regulates neurotransmitter uptake
Child terms with annotated genes: positive regulation of glutamate uptake involved in transmission of nerve impulse (1)
